Organism: Dictyostelium discoideum
Source: Gene Ontology annotations
Aspect: molecular function
Evidence codes: IBA biological aspect of ancestor; IEA electronic annotation

Genes annotated directly (2):
- DDB_G0277723 (carboxylic ester hydrolase): enables, IBA
- DDB_G0286581 (hypothetical protein): enables, IEA

GO term: sterol ester esterase activity
Catalysis of the reaction: a sterol ester + H2O = a fatty acid + a sterol + H+.
Identifier: GO:0004771
Synonyms: sterol esterase activity
Parent terms: is a lipase activity; is a carboxylic ester hydrolase activity
